Organism: Rattus norvegicus
Source: miEAA, miRWalk GO mature

microRNAs (1):
- rno-let-7d-5p

microRNA set: GO0010259 multicellular organismal aging
